Phenotype: Peritoneal abscess
Species: Homo sapiens
Database: Human Phenotype Ontology gene annotations
Description: The presence of an abscess of the peritoneum.
Identifier: HP:0100592
Parent terms: is a Abnormal peritoneum morphology; is a Abscess

Genes with this phenotype in their diseases (12):
- SMAD4 (SMAD family member 4): Familial pancreatic carcinoma (ORPHA:1333, occasional)
- BRCA2 (BRCA2 DNA repair associated): Familial pancreatic carcinoma (ORPHA:1333, occasional)
- BRCA1 (BRCA1 DNA repair associated): Familial pancreatic carcinoma (ORPHA:1333, occasional)
- PALLD (palladin, cytoskeletal associated protein): Familial pancreatic carcinoma (ORPHA:1333, occasional)
- KRAS (KRas proto-oncogene, GTPase): Familial pancreatic carcinoma (ORPHA:1333, occasional)
- PALB2 (partner and localizer of BRCA2): Familial pancreatic carcinoma (ORPHA:1333, occasional)
- CDKN2A (cyclin dependent kinase inhibitor 2A): Familial pancreatic carcinoma (ORPHA:1333, occasional)
- TP53 (tumor protein p53): Familial pancreatic carcinoma (ORPHA:1333, occasional)
- PI4KA (phosphatidylinositol 4-kinase alpha): Combined immunodeficiency-multiple intestinal atresia (ORPHA:436252, occasional)
- PDCD1 (programmed cell death 1): autoimmune disease with susceptibility to mycobacterium tuberculosis (OMIM:621004, 1/1)
- TTC7A (tetratricopeptide repeat domain 7A): Combined immunodeficiency-multiple intestinal atresia (ORPHA:436252, occasional)
- RABL3 (RAB, member of RAS oncogene family like 3): Familial pancreatic carcinoma (ORPHA:1333, occasional)
